Organism: Gallus gallus
Source: Gene Ontology annotations
Aspect: molecular function
Evidence codes: IEA electronic annotation

Genes annotated directly (1):
- FST (follistatin): enables, IEA

GO term: activin receptor antagonist activity
Interacting with an activin receptor complex to reduce the action of another ligand, the agonist. A receptor antagonist does not initiate signaling upon binding to a receptor, but instead blocks an agonist from binding to the receptor.
Identifier: GO:0038102
Parent terms: is a receptor antagonist activity
